alpha-tubulin acetylation
Rattus norvegicus, Gene Ontology annotations

The addition of an acetyl group to the lysine 40 residue of alpha-tubulin.

Identifier: GO:0071929
Parent terms: is a internal peptidyl-lysine acetylation
Aspect: biological process
Evidence codes: ISS sequence or structural similarity

Genes annotated directly (1):
- Atat1 (alpha tubulin acetyltransferase 1): involved in, ISS
